Disease: short stature, facial dysmorphism, and skeletal anomalies with or without cardiac anomalies 1
Species: Xenopus tropicalis
Database: Alliance of Genome Resources disease annotations
Description: A syndrome characterized by distinctive facial features including midface retrusion, short upturned nose, long philtrum, high-arched or cleft palate, and variable degrees of micrognathia and dental crowding with keletal anomalies including patterning defects of the axial skeleton, characterized by 11 pairs of ribs and brachydactyly of the fifth ray that has material basis in heterozygous mutation in the BMP2 gene on chromosome 20p12.
Identifier: DOID:0060989
Synonyms: SSFSC1
Parent terms: is a autosomal dominant disease; is a Short Stature, Facial Dysmorphism, and Skeletal Anomalies with or without Cardiac Anomalies
Evidence codes: IEA electronic annotation

Associated genes (1):
- bmp2 (bone morphogenetic protein 2): implicated via orthology, IEA based on BMP2 (Hsa)
